# Dehydration

Organism: Homo sapiens
Source: Harmonizome dataset CTD Gene-Disease Associations
Set type: disease
Association: gene-disease associations by manual literature curation
Measurement: association by literature curation

Genes (213):
AVP, TNFSF10, CASP8, BIRC5, BCL2L1, XIAP, TYMP, BCL2, EGFR, CDK1, CCND1, BAX, CASP3, FLT1, CCNB1, CASP9, ABCC2, MCL1, CASP6, MDM2, CFLAR, NFKBIA, MAPK3, CHEK2, VEGFA,
PMAIP1, TYMS, AKT1, BIRC3, CDKN1B, CDKN1A, ABCB1, RB1, ARL6IP5, H2AX, BAD, CASP4, SERPINB5, MMP9, FGF2, ALB, HIF1A, ALDH1A1, MAPK1, HSPB1, IL6, BBC3, THBS1, DDIT3, CCNE1,
TP53, BID, BIRC2, BCL2L11, TXNIP, CDK2, FN1, INSIG1, BRCA1, BAK1, UGT1A1, ABCC1, SP1, ID2, ATM, MYC, PECAM1, IL10, CASP7, GADD45A, SAT1, CXCL8, MT1A, IL1B, NFE2L2,
TNFRSF1A, SRPX, MAP2K1, HDAC1, PLAT, IL18, TGFB1, FAS, DPYD, FASLG, HDAC4, CEBPB, CDK4, SPARC, CASP2, SOD2, PARP1, BCL2L2, TNF, CCNA2, APAF1, RAC1, TGFA, ATF3, MAPK14,
IFNG, ERCC2, CSF3, CCND3, NFKB1, GAMT, TGFB2, MAP2K3, FOS, SGK1, GSK3B, GSTP1, ERBB2, ITGB4, MGMT, UGT1A6, CAV1, TIMP2, RELA, TNFRSF10B, GLRX, MYB, CASP1, HSPA5, GSTA4,
MAP2, VCAM1, ADAMTS1, AKT2, SLC22A7, MTOR, GSTM1, EP300, DKK1, HMOX1, SRC, GSTT1, MCM4, EGR1, PXDN, MAP2K6, PSAT1, STAT3, CDKN2A, CCN2, NOS2, IL1A, GDF15, CCNG2, GJA1,
JUN, MPO, DIABLO, G0S2, ERCC1, AARS1, AURKA, ABCG2, NOTCH1, IL4, MMP2, HSPA1A, TPMT, KCTD12, SLC22A8, CYLD, PTGS1, CD274, RRAS, CCL3, H4C3, PDCD5, PTGS2, CREBBP, XRCC6,
CES2, RPS6, LGALS3, TCF7L2, TRAP1, LGALS8, CYP3A4, BNIP3, RGS2, PLA2G4A, THBS2, PRKCB, CCL2, ERBB4, PTK2, ANXA2, COL4A2, KAT2B, CYBB, GPX1, DUSP6, CHI3L1, TERT, CCNG1, TP53INP1,
IRS1, GFRA1, CTNNB1, CXCL1, COL3A1, CD24, IL1RN, SPP1, ANKRD1, XRCC3, TIMP1, TOB1, TLR3

Link: http://ctdbase.org/detail.go?type=disease&acc=MESH:D003681
